Organism: Homo sapiens
Source: Harmonizome dataset GO Biological Process Annotations
Set type: biological process
Association: gene-biological process associations from curated gene annotations
Measurement: association by literature curation

Genes (20):
BDNF, BTG2, CEND1, CTNNA1, GATA2, ID2, ILK, KCTD11, KDM2B, LIMS1, LIMS2, NF1, NR2E1, PAX6, RAPGEF1, SIRT2, SLC6A4, TGFB1, TP53, VAX1

Gene set: negative regulation of neural precursor cell proliferation
Any process that stops, prevents, or reduces the frequency, rate or extent of neural precursor cell proliferation. (Gene Ontology, GO_2000178)
Link: http://amigo.geneontology.org/amigo/term/GO:2000178
